nucleus
Candidozyma auris, Gene Ontology annotations

A membrane-bounded organelle of eukaryotic cells in which chromosomes are housed and replicated. In most cells, the nucleus contains all of the cell's chromosomes except the organellar chromosomes, and is the site of RNA synthesis and processing. In some species, or in specialized cell types, RNA metabolism or DNA replication may be absent.

Identifier: GO:0005634
Synonyms: cell nucleus
Parent terms: is a intracellular membrane-bounded organelle
Child terms with annotated genes: nuclear envelope (35); nuclear microtubule (1); nuclear lumen (117); nuclear inclusion body (15); mitotic nuclear bridge (3); nuclear protein-containing complex (184)
Aspect: cellular component
Evidence codes: IDA direct assay; IEA electronic annotation

Genes annotated directly (3):
- CRZ1 (DNA-binding transcription factor CRZ1): located in, IDA PMID:40720551
- CAS5 (Cas5p): located in, IDA PMID:34730409
- RPN4 (stress-regulated transcription factor): located in, IDA PMID:38014938

Genes annotated directly: located in, IEA (329):
B9J08_000025 B9J08_000031 B9J08_000045 B9J08_000120 B9J08_000133 B9J08_000152 B9J08_000166 B9J08_000180 B9J08_000192 B9J08_000245 B9J08_000394 B9J08_000412 B9J08_000444 B9J08_000590 B9J08_000611 B9J08_000719 B9J08_000721 B9J08_000747 B9J08_000862 B9J08_000904 B9J08_000922 B9J08_001009 B9J08_001109 B9J08_001129 B9J08_001138
B9J08_001141 B9J08_001159 B9J08_001170 B9J08_001190 B9J08_001220 B9J08_001236 B9J08_001261 B9J08_001305 B9J08_001343 B9J08_001355 B9J08_001400 B9J08_001410 B9J08_001453 B9J08_001457 B9J08_001474 B9J08_001494 B9J08_001501 B9J08_001545 B9J08_001562 B9J08_001631 B9J08_001649 B9J08_001692 B9J08_001693 B9J08_001702 B9J08_001739
B9J08_001824 B9J08_001904 B9J08_001911 B9J08_001960 B9J08_002059 B9J08_002098 B9J08_002120 B9J08_002203 B9J08_002224 B9J08_002253 B9J08_002403 B9J08_002490 B9J08_002573 B9J08_002604 B9J08_002611 B9J08_002661 B9J08_002675 B9J08_002758 B9J08_002792 B9J08_002794 B9J08_002820 B9J08_002861 B9J08_002917 B9J08_002920 B9J08_002978
B9J08_002998 B9J08_003034 B9J08_003037 B9J08_003080 B9J08_003094 B9J08_003145 B9J08_003206 B9J08_003212 B9J08_003216 B9J08_003220 B9J08_003285 B9J08_003357 B9J08_003410 B9J08_003426 B9J08_003429 B9J08_003512 B9J08_003547 B9J08_003611 B9J08_003617 B9J08_003645 B9J08_003664 B9J08_003677 B9J08_003761 B9J08_003800 B9J08_003842
B9J08_003855 B9J08_003892 B9J08_003915 B9J08_003937 B9J08_003956 B9J08_004043 B9J08_004044 B9J08_004247 B9J08_004253 B9J08_004306 B9J08_004307 B9J08_004337 B9J08_004377 B9J08_004402 B9J08_004426 B9J08_004578 B9J08_004866 B9J08_004970 B9J08_005074 B9J08_005250 B9J08_005298 B9J08_005301 B9J08_005341 B9J08_005347 B9J08_005361
B9J08_005370 B9J08_005483 B9J08_005515 B9J08_005542 B9J08_005579 CJI97_000038 CJI97_000051 CJI97_000092 CJI97_000100 CJI97_000101 CJI97_000125 CJI97_000157 CJI97_000168 CJI97_000194 CJI97_000246 CJI97_000271 CJI97_000348 CJI97_000371 CJI97_000414 CJI97_000451 CJI97_000594 CJI97_000662 CJI97_000711 CJI97_000722 CJI97_000792
CJI97_000794 CJI97_000795 CJI97_000806 CJI97_000873 CJI97_000878 CJI97_000920 CJI97_000951 CJI97_000957 CJI97_001007 CJI97_001024 CJI97_001029 CJI97_001080 CJI97_001110 CJI97_001142 CJI97_001149 CJI97_001173 CJI97_001194 CJI97_001204 CJI97_001237 CJI97_001261 CJI97_001305 CJI97_001321 CJI97_001323 CJI97_001324 CJI97_001374
CJI97_001386 CJI97_001397 CJI97_001418 CJI97_001447 CJI97_001486 CJI97_001499 CJI97_001501 CJI97_001513 CJI97_001565 CJI97_001585 CJI97_001586 CJI97_001592 CJI97_001611 CJI97_001612 CJI97_001655 CJI97_001661 CJI97_001666 CJI97_001690 CJI97_001715 CJI97_001723 CJI97_001741 CJI97_001770 CJI97_001781 CJI97_001867 CJI97_001968
CJI97_001992 CJI97_002049 CJI97_002077 CJI97_002084 CJI97_002107 CJI97_002120 CJI97_002176 CJI97_002214 CJI97_002239 CJI97_002248 CJI97_002264 CJI97_002276 CJI97_002311 CJI97_002319 CJI97_002327 CJI97_002355 CJI97_002381 CJI97_002424 CJI97_002447 CJI97_002448 CJI97_002450 CJI97_002456 CJI97_002474 CJI97_002507 CJI97_002565
CJI97_002579 CJI97_002581 CJI97_002619 CJI97_002644 CJI97_002658 CJI97_002669 CJI97_002681 CJI97_002727 CJI97_002739 CJI97_002763 CJI97_002802 CJI97_002812 CJI97_002876 CJI97_002909 CJI97_002917 CJI97_002947 CJI97_002955 CJI97_002972 CJI97_002998 CJI97_003003 CJI97_003004 CJI97_003049 CJI97_003140 CJI97_003167 CJI97_003226
CJI97_003231 CJI97_003277 CJI97_003302 CJI97_003344 CJI97_003362 CJI97_003376 CJI97_003432 CJI97_003444 CJI97_003482 CJI97_003501 CJI97_003504 CJI97_003524 CJI97_003553 CJI97_003569 CJI97_003579 CJI97_003611 CJI97_003620 CJI97_003649 CJI97_003658 CJI97_003690 CJI97_003720 CJI97_003751 CJI97_003786 CJI97_003826 CJI97_003844
CJI97_003887 CJI97_003915 CJI97_003929 CJI97_003959 CJI97_003963 CJI97_004027 CJI97_004031 CJI97_004072 CJI97_004082 CJI97_004121 CJI97_004226 CJI97_004312 CJI97_004316 CJI97_004365 CJI97_004372 CJI97_004409 CJI97_004416 CJI97_004484 CJI97_004489 CJI97_004522 CJI97_004569 CJI97_004591 CJI97_004596 CJI97_004632 CJI97_004633
CJI97_004719 CJI97_004828 CJI97_004833 CJI97_004864 CJI97_004884 CJI97_004886 CJI97_004923 CJI97_004957 CJI97_005001 CJI97_005063 CJI97_005136 CJI97_005191 CJI97_005197 CJI97_005203 CJI97_005228 CJI97_005229 CJI97_005239 CJI97_005315 CJI97_005382 CJI97_005401 CJI97_005444 CJI97_005453 CJI97_005471 CJI97_005494 CJI97_005521
CJI97_005559 CJI97_005719 RAD23 UBR2

Further genes annotated to more specific terms (252):
B9J08_000061, B9J08_000130, B9J08_000135, B9J08_000145, B9J08_000162, B9J08_000171, B9J08_000188, B9J08_000310, B9J08_000316, B9J08_000327, B9J08_000332, B9J08_000404, B9J08_000483, B9J08_000570, B9J08_000628, B9J08_000647, B9J08_000693, B9J08_000733, B9J08_000752, B9J08_000770, B9J08_000774, B9J08_000889, B9J08_000946, B9J08_000968, B9J08_001026,
B9J08_001038, B9J08_001065, B9J08_001087, B9J08_001130, B9J08_001144, B9J08_001149, B9J08_001282, B9J08_001295, B9J08_001300, B9J08_001348, B9J08_001354, B9J08_001497, B9J08_001593, B9J08_001616, B9J08_001643, B9J08_001671, B9J08_001675, B9J08_001735, B9J08_001782, B9J08_001835, B9J08_001846, B9J08_001868, B9J08_001897, B9J08_001992, B9J08_002016,
B9J08_002072, B9J08_002121, B9J08_002137, B9J08_002208, B9J08_002222, B9J08_002294, B9J08_002327, B9J08_002337, B9J08_002369, B9J08_002370, B9J08_002386, B9J08_002410, B9J08_002430, B9J08_002467, B9J08_002497, B9J08_002539, B9J08_002568, B9J08_002609, B9J08_002645, B9J08_002667, B9J08_002720, B9J08_002728, B9J08_002749, B9J08_002819, B9J08_002850,
B9J08_002922, B9J08_002923, B9J08_002941, B9J08_003029, B9J08_003101, B9J08_003128, B9J08_003201, B9J08_003255, B9J08_003272, B9J08_003288, B9J08_003360, B9J08_003368, B9J08_003387, B9J08_003424, B9J08_003467, B9J08_003474, B9J08_003574, B9J08_003619, B9J08_003630, B9J08_003652, B9J08_003670, B9J08_003717, B9J08_003756, B9J08_003762, B9J08_003781,
B9J08_003856, B9J08_003870, B9J08_003876, B9J08_003969, B9J08_003996, B9J08_004070, B9J08_004077, B9J08_004116, B9J08_004219, B9J08_004220, B9J08_004232, B9J08_004234, B9J08_004301, B9J08_004302, B9J08_004346, B9J08_004374, B9J08_004457, B9J08_004495, B9J08_004529, B9J08_004611, B9J08_004620, B9J08_004621, B9J08_004624, B9J08_004630, B9J08_004661,
B9J08_004693, B9J08_004700, B9J08_004743, B9J08_004747, B9J08_004811, B9J08_004813, B9J08_004875, B9J08_004881, B9J08_004907, B9J08_004924, B9J08_004999, B9J08_005016, B9J08_005033, B9J08_005058, B9J08_005084, B9J08_005136, B9J08_005202, B9J08_005203, B9J08_005241, B9J08_005259, B9J08_005271, B9J08_005283, B9J08_005327, B9J08_005351, B9J08_005384,
B9J08_005401, B9J08_005445, B9J08_005449, B9J08_005461, B9J08_005486, B9J08_005500, B9J08_005508, B9J08_005517, CJI97_000135, CJI97_000140, CJI97_000142, CJI97_000332, CJI97_000412, CJI97_000452, CJI97_000623, CJI97_000649, CJI97_000694, CJI97_000802, CJI97_000857, CJI97_000965, CJI97_001179, CJI97_001358, CJI97_001462, CJI97_001466, CJI97_001467,
CJI97_001477, CJI97_001541, CJI97_001572, CJI97_001574, CJI97_001717, CJI97_001737, CJI97_001915, CJI97_001931, CJI97_002011, CJI97_002038, CJI97_002114, CJI97_002146, CJI97_002183, CJI97_002207, CJI97_002326, CJI97_002343, CJI97_002434, CJI97_002496, CJI97_002698, CJI97_002720, CJI97_002773, CJI97_002781, CJI97_002797, CJI97_002939, CJI97_003014,
CJI97_003052, CJI97_003092, CJI97_003100, CJI97_003102, CJI97_003120, CJI97_003148, CJI97_003175, CJI97_003314, CJI97_003487, CJI97_003692, CJI97_003703, CJI97_003714, CJI97_003745, CJI97_003791, CJI97_003931, CJI97_003948, CJI97_003999, CJI97_004015, CJI97_004054, CJI97_004061, CJI97_004184, CJI97_004195, CJI97_004230, CJI97_004299, CJI97_004437,
CJI97_004626, CJI97_004737, CJI97_004751, CJI97_004763, CJI97_004841, CJI97_004950, CJI97_004991, CJI97_004994, CJI97_005008, CJI97_005169, CJI97_005285, CJI97_005286, CJI97_005294, CJI97_005318, CJI97_005323, CJI97_005437, CJI97_005467, CJI97_005481, CJI97_005544, CJI97_005592, CJI97_005599, HRR25, HSP104, HSP60, MEC1,
MEC3, PMR1
